Organism: Canis lupus familiaris
Source: miRDB v6.0
Method: targets predicted by MirTarget, scored from 50 to 100; a score above 80 is most likely real

Predicted targets, score 80 to 90 (1):
- SHH (sonic hedgehog signaling molecule)

microRNA: cfa-miR-671
